choriocarcinoma
Mus musculus, Alliance of Genome Resources disease annotations

A placenta cancer that has material basis in trophoblastic cells.

Identifier: DOID:3594
Synonyms: Choriocarcinomas; chorioepithelioma
Parent terms: is a placenta cancer; is a adenocarcinoma; is a trophoblastic neoplasm
Child terms with annotated genes: placental site trophoblastic tumor (1)
Evidence codes: IEA electronic annotation

Associated genes (10):
- Fgf8 (fibroblast growth factor 8): marker via orthology, IEA based on FGF8 (Hsa)
- Akp3 (alkaline phosphatase 3, intestine, not Mn requiring): implicated via orthology, IEA based on PHO8 (Sce)
- Timp3 (tissue inhibitor of metalloproteinase 3): marker via orthology, IEA based on TIMP3 (Hsa)
- Igf2 (insulin-like growth factor 2): implicated via orthology, IEA based on IGF2 (Hsa)
- Insr (insulin receptor): implicated via orthology, IEA based on INSR (Hsa)
- Pdgfb (platelet derived growth factor subunit B): marker via orthology, IEA based on PDGFB (Hsa)
- Pdgfrb (platelet derived growth factor receptor, beta polypeptide): marker via orthology, IEA based on PDGFRB (Hsa)
- Alpi (alkaline phosphatase, intestinal): implicated via orthology, IEA based on PHO8 (Sce)
- Alppl2 (alkaline phosphatase, placental-like 2): implicated via orthology, IEA based on PHO8 (Sce)
- Alpl (alkaline phosphatase, liver/bone/kidney): implicated via orthology, IEA based on PHO8 (Sce)

Further genes annotated to more specific terms (1):
- Gpc3 (glypican 3)
